ZNF646 (zinc finger protein 646)
Homo sapiens, ChEA3 tissue library, circulatory

Content: genes co-expressed with the factor in samples of this tissue

Co-expressed genes (300):
TIGD5, EXOC7, PHRF1, DNAJC5, ZNF79, RNF31, ARHGEF18, PPP1R37, IRF2BP1, GPSM1, ZNF324, TMEM250, SND1, RNF40, HPS6, DGKQ, RPTOR, AARS2, INTS5, OSBPL5, LZTR1, DNM2, SBF1, UBE2O, APBB1,
PPP1R26, ZNF324B, GTF3C1, ZNF282, PKN1, ZBTB42, FBXL19, USP19, RAB11FIP5, PTCHD3P1, CCDC71, KATNIP, CPLANE2, VPS18, SMCR8, ABCD1, AMBRA1, PWWP2B, TTLL11, TMEM115, RNF123, ZSWIM3, WDR24, STRIP1, ZBTB7B,
ZNF71, SLC26A1, GNA11, UNC45A, WDR25, POLG, PNPLA6, ZNF526, UPF1, BRPF1, TBC1D16, PARS2, FADD, ABCC10, ZSWIM8, ZFP41, NPLOC4, MYO9B, PFKL, IP6K1, INTS1, UBTD1, ZBTB17, CACTIN, KIF1C,
ZNF672, LZTS2, ZBTB22, HGS, INPPL1, MTCH1, ITPKC, MICALL1, CDC42BPB, CHPF2, CASTOR2, PDLIM4, COPG1, DAPK3, FAAP100, TLN1, SMARCD2, ZNF205, ZBED1, LRSAM1, VILL, CUL9, TBC1D9B, BCAR1, QRICH2,
RASA3, KDM4B, KLHL25, LEMD2, PPP6R2, TRIM3, CABIN1, ARMC5, CEP164, GCN1, CEP170B, PIGG, EVI5L, BTBD2, RIC8A, SMG8, PLEKHG5, BRF1, NFKBIL1, EEF2, TECPR2, PHETA2, SCRIB, FLNA, TBC1D22A,
ZZEF1, ZNF687, FLII, HEXIM2, HS1BP3, NACC2, TOP3B, ZNF710, FAM53C, ZNF768, NEURL4, TSC2, SLC38A10, CAVIN1, TAOK2, BORCS6, PGAP6, NLRX1, LLGL1, SNPH, SIN3B, TCAF1P1, NIBAN2, TRPC4AP, ESRRA,
DEAF1, WDR81, SURF4, SLC12A4, ABHD16A, GALK1, ACTR1B, MOGS, PPP4C, ATP13A1, DIDO1, TSSK5P, CUL7, PPP1R3F, BRD1, CAMSAP1, STK25, TYK2, NISCH, TOR4A, ZBED4, PLCB3, C22orf23, TTC38, IFT140,
FOXO3B, AP3D1, ATXN7L3, KIAA2013, ZNF74, SKIC2, USP20, GIPC1, RBM10, VPS11, ESS2, RAB43, FBXL14, ZKSCAN4, FBXO10, ZC3H7B, LRRC41, FZR1, TEKTIP1, NADSYN1, FBXW5, CACFD1, TSSC4, BCR, GTF2F1,
PEX10, ZFYVE1, RP11-162P23.2, DVL2, SBNO2, MUS81, PLEKHG4, DGCR2, TBC1D10B, GPR108, FBH1, RTL6, MYO1C, B4GALT7, EDC4, AP5B1, NECTIN2, ZDHHC1, NR1H2, KEAP1, XAB2, ZNF319, MYH9, MEGF8, SCYL1,
PACS2, ZBTB45, METTL25B, CAMK1, TRMT2A, ZNF696, MIGA2, LRRC14, JMJD4, ZNF574, RP11-438J1.1, TRIM46, CTB-50L17.10, ZNF653, NOP9, GORASP1, PTDSS2, TBKBP1, TNIP2, PIEZO1, PEX6, PHETA1, SMG6, MXD4, TMEM121,
TMEM129, RPAP1, OGFOD2, CAPN15, ZNF629, ZNF48, AC093724.2, TRIP6, CORO1B, GCC1, AEN, B3GALT6, HMGXB3, TMCC2, ALG12, RNF216, EHMT2, GAK, MIB2, HSD17B1, MMS19, RFLNA, ME3, P3H4, AKT1,
SUN2, FLYWCH1, FSCN1, NACC1, TEX22, ZSCAN20, TUBGCP2, INF2, TPRN, CTDP1, MIER2, MAP3K10, OPRL1, COMT, RABEP2, OVCA2, PIAS4, BAHD1, VPS26B, RP11-45M22.4, NCKAP5L, VPS37D, ZNF513, ASMTL, CYFIP1
